perichondral bone morphogenesis
Rattus norvegicus, Gene Ontology annotations

The process in which bones are generated and organized as a result of the conversion of initial connective tissue surrounding cartilage into bone.

Identifier: GO:0061974
Parent terms: is a membrane bone morphogenesis
Aspect: biological process
Evidence codes: ISO sequence orthology

Genes annotated directly (1):
- Ext1 (exostosin glycosyltransferase 1): acts upstream of or within, ISO
